Organism: Macaca mulatta
Source: Gene Ontology annotations
Aspect: cellular component
Evidence codes: IBA biological aspect of ancestor; IEA electronic annotation; ISS sequence or structural similarity

Genes annotated directly (11):
- ALOX5AP (arachidonate 5-lipoxygenase activating protein): located in, IEA; ISS
- EGFR (epidermal growth factor receptor): located in, IEA; ISS
- HPN (hepsin): colocalizes with, ISS; IEA
- KPNA2 (karyopherin subunit alpha 2): is active in, IEA
- MACO1 (macoilin 1): located in, IEA; ISS
- MAJIN: is active in, IEA
- NRM (nurim): located in, IEA | is active in, IBA
- OSBPL3 (oxysterol binding protein like 3): located in, IEA | is active in, IBA
- OSBPL6 (oxysterol binding protein like 6): located in, IEA | is active in, IBA
- OSBPL7 (oxysterol binding protein like 7): is active in, IBA
- TERB2 (telomere repeat binding bouquet formation protein 2): is active in, IEA

Genes annotated directly: located in, IEA (146):
- A0A1D5R818
- A0A5F8AN00
- AAAS (aladin WD repeat nucleoporin)
- ADRA1A (adrenoceptor alpha 1A)
- ADRA1B (adrenoceptor alpha 1B)
- AHCTF1 (AT-hook containing transcription factor 1)
- AK9 (adenylate kinase 9)
- ALOX5 (arachidonate 5-lipoxygenase)
- AMBP (alpha-1-microglobulin/bikunin precursor)
- ANXA4 (annexin A4)
- BCL2 (BCL2 apoptosis regulator)
- BCL2L1 (BCL2 like 1)
- BCL2L10 (BCL2 like 10)
- BRIP1 (BRCA1 interacting helicase 1)
- BROX (BRO1 domain and CAAX motif containing)
- C15H9orf78 (chromosome 15 C9orf78 homolog)
- CANX (calnexin)
- CASC3 (CASC3 exon junction complex subunit)
- CCND1 (cyclin D1)
- CCND2 (cyclin D2)
- CDK4 (cyclin dependent kinase 4)
- CEMIP (cell migration inducing hyaluronidase 1)
- CENPV (centromere protein V)
- CEPT1 (choline/ethanolamine phosphotransferase 1)
- CERS2 (ceramide synthase 2)
- CLIC1 (chloride intracellular channel 1)
- CLK1 (CDC like kinase 1)
- CNEP1R1
- DHX37 (DEAH-box helicase 37)
- DISP3 (dispatched RND transporter family member 3)
- DNAJB12 (DnaJ heat shock protein family (Hsp40) member B12)
- DNAJB2 (DnaJ heat shock protein family (Hsp40) member B2)
- DNAJC1 (DnaJ heat shock protein family (Hsp40) member C1)
- DTL (denticleless E3 ubiquitin protein ligase homolog)
- DTX2 (deltex E3 ubiquitin ligase 2)
- EMD (emerin)
- EPC1 (enhancer of polycomb homolog 1)
- ERBIN (erbb2 interacting protein)
- FAM169A (family with sequence similarity 169 member A)
- FZR1 (fizzy and cell division cycle 20 related 1)
- GCH1 (GTP cyclohydrolase 1)
- GCHFR (GTP cyclohydrolase I feedback regulator)
- GLE1 (GLE1 RNA export mediator)
- GRK5 (G protein-coupled receptor kinase 5)
- GTF3C3 (general transcription factor IIIC subunit 3)
- HABP4 (hyaluronan binding protein 4)
- HAX1 (HCLS1 associated protein X-1)
- HUWE1 (HECT, UBA and WWE domain containing E3 ubiquitin protein ligase 1)
- IL15RA (interleukin 15 receptor subunit alpha)
- INPP4A (inositol polyphosphate-4-phosphatase type I A)
- IPO5 (importin 5)
- KDR (kinase insert domain receptor)
- KLHDC2 (kelch domain containing 2)
- KPNB1 (karyopherin subunit beta 1)
- LBR (lamin B receptor)
- LEMD2
- LEMD3 (LEM domain containing 3)
- LMNA (lamin A/C)
- LMNB1 (lamin B1)
- LMNB2 (lamin B2)
- LOC712329 (small ubiquitin-related modifier 1-like)
- LOC716654 (torsin A interacting protein 2)
- LTC4S (leukotriene C4 synthase)
- LYPLA1 (lysophospholipase 1)
- MAD1L1 (mitotic arrest deficient 1 like 1)
- MAD2L1BP (MAD2L1 binding protein)
- MCM3AP (minichromosome maintenance complex component 3 associated protein)
- MINDY3 (MINDY lysine 48 deubiquitinase 3)
- MRTFA (myocardin related transcription factor A)
- MX1 (MX dynamin like GTPase 1)
- MYO6 (myosin VI)
- MYOF (myoferlin)
- MYORG (myogenesis regulating glycosidase)
- NDC1 (NDC1 transmembrane nucleoporin)
- NLRP6 (NLR family pyrin domain containing 6)
- NR4A1
- NUP107 (nucleoporin 107)
- NUP133 (nucleoporin 133)
- NUP153 (nucleoporin 153)
- NUP155 (nucleoporin 155)
- NUP205 (nucleoporin 205)
- NUP35 (nucleoporin 35)
- NUP42 (nucleoporin 42)
- NUP50 (nucleoporin 50)
- NUP54 (nucleoporin 54)
- NUP62 (nucleoporin 62)
- NUP85 (nucleoporin 85)
- NUP93 (nucleoporin 93)
- NUP98 (nucleoporin 98 and 96 precursor)
- OSBPL8 (oxysterol binding protein like 8)
- PAFAH1B1 (platelet activating factor acetylhydrolase 1b regulatory subunit 1)
- PAK5 (p21 (RAC1) activated kinase 5)
- PHF11 (PHD finger protein 11)
- PHF20 (PHD finger protein 20)
- PLCB1 (phospholipase C beta 1)
- PLPP6 (phospholipid phosphatase 6)
- PLRG1 (pleiotropic regulator 1)
- PRICKLE1 (prickle planar cell polarity protein 1)
- PSEN1 (presenilin 1)
- PTGDS (prostaglandin D2 synthase)
- RANBP2 (RAN binding protein 2)
- RANGAP1 (Ran GTPase activating protein 1)
- RBM15 (RNA binding motif protein 15)
- RBMX2 (RNA binding motif protein X-linked 2)
- RETSAT (retinol saturase)
- RIF1 (replication timing regulatory factor 1)
- RNF6 (ring finger protein 6)
- RTEL1 (regulator of telomere elongation helicase 1)
- SCRN1 (secernin 1)
- SDCBP (syndecan binding protein)
- SEPHS1 (selenophosphate synthetase 1)
- SETBP1 (SET binding protein 1)
- SHISA5 (shisa family member 5)
- SLC30A1 (solute carrier family 30 member 1)
- SMOX (spermine oxidase)
- SORT1 (sortilin 1)
- SPAST (spastin)
- STX1A (syntaxin 1A)
- SUMO1 (small ubiquitin like modifier 1)
- SUN1 (Sad1 and UNC84 domain containing 1)
- SUN2 (Sad1 and UNC84 domain containing 2)
- SYNE2
- SYNE3
- TAF3 (TATA-box binding protein associated factor 3)
- TBC1D20 (TBC1 domain family member 20)
- TET1 (tet methylcytosine dioxygenase 1)
- TFDP3 (transcription factor Dp family member 3)
- TIGAR (TP53 induced glycolysis regulatory phosphatase)
- TMC6 (transmembrane channel like 6)
- TMC8 (transmembrane channel like 8)
- TMEM147 (transmembrane protein 147)
- TMEM168 (transmembrane protein 168)
- TMEM38A (transmembrane protein 38A)
- TMEM53 (transmembrane protein 53)
- TMEM97 (transmembrane protein 97)
- TMPO (thymopoietin)
- TNRC18 (trinucleotide repeat containing 18)
- TOR1A (torsin family 1 member A)
- TOR1B (torsin family 1 member B)
- TPR
- TRIM27 (tripartite motif containing 27)
- TXLNG (taxilin gamma)
- WTAP (WT1 associated protein)
- ZBED1 (zinc finger BED-type containing 1)
- ZC3HC1 (zinc finger C3HC-type containing 1)
- ZNF354C (zinc finger protein 354C)

Genes annotated directly: is active in, IBA | located in, IEA (6):
SPATA46 SYNE1 TMEM201 TOR1AIP1 TMEM18 AKAP6

Further genes annotated to more specific terms (43):
- ARL6IP6 (ADP ribosylation factor like GTPase 6 interacting protein 6)
- ATP1B4 (ATPase Na+/K+ transporting family member beta 4)
- BOK (BCL2 family apoptosis regulator BOK)
- CLMN (calmin)
- CPTP (ceramide-1-phosphate transfer protein)
- DHCR7 (7-dehydrocholesterol reductase)
- DMPK (DM1 protein kinase)
- ERN1 (endoplasmic reticulum to nucleus signaling 1)
- GHRHR (growth hormone releasing hormone receptor)
- GUCY2D (guanylate cyclase 2D, retinal)
- GUCY2F (guanylate cyclase 2F, retinal)
- IFI27 (interferon alpha inducible protein 27)
- ITPR1 (inositol 1,4,5-trisphosphate receptor type 1)
- ITPRIP (inositol 1,4,5-trisphosphate receptor interacting protein)
- KASH5 (KASH domain containing 5)
- LOC699789 (putative C-mannosyltransferase DPY19L2)
- LRPPRC (leucine rich pentatricopeptide repeat containing)
- NAV3 (neuron navigator 3)
- NEMP1
- NEMP2
- NUTF2
- PSEN2 (presenilin 2)
- PTGS2 (prostaglandin-endoperoxide synthase 2)
- RNF13 (ring finger protein 13)
- SIGMAR1 (sigma non-opioid intracellular receptor 1)
- SIRT1 (sirtuin 1)
- SLC22A3 (solute carrier family 22 member 3)
- SLC25A33 (solute carrier family 25 member 33)
- SLC75A1 (solute carrier family 75 member 1)
- SMAD1 (SMAD family member 1)
- SMAD3 (SMAD family member 3)
- SPAG4 (sperm associated antigen 4)
- STYXL1 (serine/threonine/tyrosine interacting like 1)
- SUN3 (Sad1 and UNC84 domain containing 3)
- SUN5 (Sad1 and UNC84 domain containing 5)
- SYNE4
- TERB1 (telomere repeat binding bouquet formation protein 1)
- TM7SF2 (transmembrane 7 superfamily member 2)
- TMEM120A (transmembrane protein 120A)
- TMEM120B (transmembrane protein 120B)
- TMEM43 (transmembrane protein 43)
- TMX4 (thioredoxin related transmembrane protein 4)
- UNC50

GO term: nuclear membrane
Either of the lipid bilayers that surround the nucleus and form the nuclear envelope; excludes the intermembrane space.
Identifier: GO:0031965
Parent terms: is a organelle membrane; part of nuclear envelope
Child terms with annotated genes: nuclear inner membrane (44); nuclear outer membrane (25)
